Organism: Homo sapiens
Source: ChEA3 tissue library, muscle
Content: genes co-expressed with the factor in samples of this tissue

Co-expressed genes (300):
METTL6, BET1, ZNF766, CCDC90B, CTD-2245F17.3, ALG14, MPLKIP, MAP3K13, SLC38A6, KRABD5, USP8, TMEM68, EIF4E, TAT, EFCAB11, FAM151B, CCL28, ZNF284, RP11-744K17.8, ZSCAN5A, TTPA, TRIM73, DRC9, RRN3P1, ZNF667,
AP4S1, TVP23C, CCDC171, ZNG1A, FRG1HP, RP11-705C15.2, MITD1, ALPK1, CEP57L1, ZNF566, BPIFB1, BBIP1, ZNF345, ANKUB1, CTD-2206N4.4, NEK1, CNOT2, LLPH, ZNF225, ZNF439, RP11-203I2.2, ALG11, RPL23AP82, MACC1, IFT38,
DUSP19, ZNF599, PATL2, POFUT3, TTC39B, AC083899.1, CYP20A1, ZNF829, RNASEL, TRNT1, ELAPOR1, CATIP, KCNJ1, ST8SIA1, ZNF585A, SPACA9, EFHC1, LYRM4, TYW5, ZNF224, TRIM4, DZANK1, ZNF583, TPK1, RPS3AP12,
LRRC36, CASP8, C16orf54, KIN, LRRIQ3, ZNF490, ZNF37A, ZNF525, FERRY3, ZFP82, CCDC144BP, RFTN2, DNAL1, ZNF528, MR1, PPP5D1P, PUS7L, ZNF527, AK9, CA5B, ZNF669, UBTFL11, SDCCAG8, GFRAL, CEP126,
HLA-L, ZNF426, LTO1, ZNF26, ARHGAP11B, MTAP, RAD51B, ZFP14, ZNF277, ZNF773, DNAI4, ZNF570, ZNF470, GOSR1, ZNF101, CEP152, FAM227A, ZC3H12D, PPIP5K2, SCNN1G, TMEM154, RPGRIP1L, ZNF37BP, DNTTIP2, ACP7,
SLC35A3, ZNF677, AP3B2, AKNAD1, C2orf81, GPALPP1, ZNF605, UBE3D, KIAA0825, SPATA7, MOSPD2, ZNG1E, SYCP3, EPHA10, CEP89, ZNF562, PIK3C3, GVQW1, CFL1P1, FAAP24, ERCC4, ZNF347, GALK2, ZNF365, STXBP4,
ZNG1F, SLC35D4, RPS3P7, METTL14, RP1L1, MRPL42, RUFY2, CATSPERG, FBXL13, SLC13A5, ZNF791, RP11-169L17.3, CLN5, C12orf60, DLEU1, ZNF717, ZNF665, ANKRD36B, KRABD4, ZNF585B, WDR5B, WHAMMP3, ZNF626, TEX9, FBXL20,
SLC33A1, CCT6B, CTD-2026D20.3, ZNF780A, TRDMT1, SFT2D2, SLC27A5, SLC9B1, THAP6, ANKRD42, CCDC148, MTRFR, SLC4A1AP, RP11-111M22.2, CACNA1A, TBC1D32, TSPAN10, CTD-3092A11.1, NME7, LANCL3, LRRD1, SLC30A4, NAPG, ZNF546, KLHL35,
QTRT2, MTERF1, ZNF571, TEFM, SLC25A53, FER, ZNF765, RPP30, PTPN2, NSUN3, GK5, FCF1, INIP, KNOP1, SMIM21, KCNMB3, TRPM3, A1BG, EML6, GRM7, RP11-15G8.1, MTCO1P25, LRRC57, CEP162, ACTR3C,
LINS1, CCDC83, PGBD2, IYD, ZNF891, NOX5, ZNF674, IFT22, ZNF506, CFAP68, MYO3B, LRRC37A3, TRAPPC2, THUMPD1, C9orf85, ZNF419, DNAAF4, PYHIN1, CTD-3006G17.2, RP11-646I6.3, GDAP2, CCDC30, PLEKHA3, CCDC144A, KCNJ15,
ARIH2OS, DTWD1, MARVELD2, EFHB, CEP83, UGGT2, RP11-124L9.2, CRYBB2P1, ZNF429, LRRC37A9P, SIAH3, SPEF2, RILPL2, RASEF, PAAF1, ZNF200, ZNG1C, RAD51D, IKZF3, PACRGL, GLB1L3, METTL8, TSGA13, ZNF81, ZNF480,
UTS2B, FAM221A, SHPRH, ARHGEF33, DDHD1, PDE6A, ZNF383, LILRA2, ACSBG1, ZNF611, ATXN3, TIGD1, CSTPP1, FAM120C, CH17-472G23.2, SLC35E3, NIBAN3, TMEM138, LINC00680, SCD5, NEGR1, VRK3, RP11-386I23.1, NOPCHAP1, ADAM32

Transcription factor: ZNF487 (zinc finger protein 487)
